Retinoic acid receptor beta (RARB)
Therapeutic Target Database, successful target

Gene: RARB
Synonyms: RAR-epsilon; RAR-beta; Nuclear receptor subfamily 1 group B member 2; NR1B2; HBV-activated protein; HAP
Class: Nuclear hormone receptor
Function: Retinoic acid receptors bind as heterodimers to their target response elements in response to their ligands, all-trans or 9-cis retinoic acid, and regulate gene expression in various biological processes. The RXR/RAR heterodimers bind to the retinoic acid response elements (RARE) composed of tandem 5'-AGGTCA-3' sites known as DR1-DR5. In the absence or presence of hormone ligand, acts mainly as an activator of gene expression due to weak binding to corepressors. In concert with RARG, required for skeletal growth, matrix homeostasis and growth plate function. Receptor for retinoic acid.

Drugs by highest clinical status
Approved: Alitretinoin (agonist)
Phase 3: Tamibarotene (modulator)
Patented: PMID27336223-Compound-10 (agonist); PMID27336223-Compound-8 (agonist); PMID27336223-Compound-7 (agonist)
Investigative: AC55649 (agonist); BMS641 (agonist); AC261066 (agonist); TTNPB (inhibitor); CD666 (agonist); AGN193109 (antagonist)
